# alpha-beta T cell activation

Organism: Macaca mulatta
Source: Gene Ontology annotations
Aspect: biological process
Evidence codes: IEA electronic annotation

The change in morphology and behavior of an alpha-beta T cell resulting from exposure to a mitogen, cytokine, chemokine, cellular ligand, or an antigen for which it is specific.

Genes annotated directly (1):
- INS (insulin): involved in, IEA

Further genes annotated to more specific terms (51):
IRF4, BATF, PDP2, TMEM98, MEN1, CLEC2B, TNFSF8, EOMES, CDH26, IL6, LCK, ITK, AP3B1, SEMA4A, MYB, CLEC2D, BAG6, NCR3, RHOA, RSAD2, NXPE3, KMT2A, PIK3R1, SPN, MAMU-E,
TBK1, ANXA1, IL21, STOML2, ASCL2, ENTPD7, STAT4, ICOS, ZBTB7B, SLAMF6, ATF2, KLRF1, ELF4, CD44, PTCRA, CLEC4A, RORA, TBX21, IL10, MTOR, GATA3, GPR183, IL12B, ICOSLG, CLEC2A,
TOX

Identifier: GO:0046631
Synonyms: alpha-beta T lymphocyte activation; alpha-beta T-cell activation; alpha-beta T-lymphocyte activation
Parent terms: is a T cell activation
Child terms with annotated genes: alpha-beta T cell activation involved in immune response (19); CD4-positive, alpha-beta T cell activation (32); CD8-positive, alpha-beta T cell activation (5); alpha-beta T cell differentiation (37); alpha-beta T cell proliferation (1); NK T cell activation (9)
